Organism: Caenorhabditis elegans
Source: WormEnrichr library GO Biological Process AutoRIF
Set type: genes linked to the term through PubMed papers that mention both

Genes (117):
acr-12, alfa-1, alg-3, alg-4, ari-1.1, cacn-1, car-1, cdc-25.1, cdc-25.2, cdc-25.3, cdc-48.1, cdc-48.2, cdk-1, ced-9, cgh-1, cpb-1, cpb-3, cul-4, cyb-3, cyl-1, daf-12, daf-16, dbl-1, egl-1, ergo-1,
eri-1, eri-9, F15E6.3, fat-5, fat-6, fat-7, fbf-1, fbf-2, fem-1, fem-3, fer-1, fog-1, fog-2, fog-3, folt-1, gck-3, gcy-35, gld-1, gld-2, gld-3, gsp-1, gsp-3, gsp-4, him-14, him-3,
him-8, hsf-1, htas-1, htz-1, ife-2, ife-3, ifet-1, lev-1, lev-8, lig-4, lin-41, lsd-1, mab-3, mev-1, msh-5, nhr-49, nhr-80, nrde-2, oma-1, oma-2, paf-1, patr-1, prg-1, puf-8, rad-51,
rnp-8, rrf-3, rsd-2, rsd-6, snf-10, spe-10, spe-15, spe-27, spe-29, spe-38, spe-4, spe-42, spe-43, spe-44, spe-45, spe-46, spe-47, spe-5, spe-6, spe-8, spe-9, spr-5, srb-13, sup-26, swm-1,
tiar-1, tra-1, tra-2, ubc-18, ubxn-2, ubxn-3, unc-29, unc-38, unc-63, vbh-1, vha-12, vps-33.1, vps-33.2, wdr-5.1, wdr-5.2, wee-1.3, zyg-1

Gene set: spermatogenesis (GO:0007283)
